FLUDARABINE PHOSPHATE
Homo sapiens, Probes & Drugs

Targets (4):
- CA5A (carbonic anhydrase 5A): biochemical pActivity 6.88
- RRM1 (ribonucleotide reductase catalytic subunit M1): inhibitor; drug target
- RRM2 (ribonucleotide reductase regulatory subunit M2): inhibitor; drug target
- RRM2B (ribonucleotide reductase regulatory TP53 inducible subunit M2B): inhibitor; drug target
